Organism: Homo sapiens
Source: ChEA3 tissue library, endocrine glands
Content: genes co-expressed with the factor in samples of this tissue

Co-expressed genes (300):
ZBTB1, ZKSCAN8, PPAT, CCSAP, STX7, MROH9, HOXA1, RP11-82O19.2, NTAN1P2, ZRSR2P1, RP11-188C12.2, TET1, RP11-814E24.3, TAF9B, SNRPCP4, HMOX1, HSPE1P27, POU3F2, ZCCHC8, TBX19, RP11-467H10.1, ABCA11P, ZNF655, LTN1, RP1-121G13.3,
CYP2A6, MARCHF1, ZNF451, NBPF14, SYF2P2, FOXJ3, AP000705.8, RPL7L1P9, CD200R1, FGL1, EPC2, GPBAR1, COX7CP1, UBE2V2P2, RP11-439E19.6, LGALS9B, CTD-2370N5.3, RBMXL2, TTC21A, RP11-392A14.9, RP11-501C14.7, MIA-RAB4B, IFI44L, CTD-3018O17.6, RP5-1009N12.1,
MTND1P11, WDR45BP1, NUDT16L2P, DYNAP, ZNF407, DCLRE1CP1, MTND6P7, AC015688.3, RP11-466C23.5, GLULP3, BANF1P4, RHOXF1, SPIC, RP11-139K1.2, SIGLEC14, ADGRE4P, RP11-40B20.1, TASL, ZNF479, TAS2R46, SEC24B, MLLT10, CD200R1L, TKTL1, PHB1P19,
HPGDS, RP11-1319K7.1, RP11-195E2.2, RPL35P6, WBP1LP7, GPR84, HESX1, SIGLEC29P, ZDHHC11, VIM2P, OR10AE1P, AC069154.4, C1QL3, ATAD1, ATP5PDP4, IRF8, CXCR2P1, ZNF248, APBB1IP, PRSS46P, NCK1, PRELID3BP3, TMIGD3, CIR1P2, AC005017.2,
PP2D1, KRTAP4-11, RP11-136I14.3, PWP2, RP11-631M6.2, RP3-497J21.1, GABRA6, SRP54, ZNF124, HNMT, RP11-382A20.1, ZNF830, PIP5K1P2, RP11-1195F20.7, FCGR3A, RUBCNL, RP11-364P2.2, RP11-458I7.1, WDR20, AC074141.1, UBE4A, GIMAP1, HK3, RP11-545M17.3, GLRA2,
RASL11A, SIGLEC12, SPDYE16, CPNE8, KRT8P41, CYP2T1P, HNRNPA1P31, PHB1P7, CARD6, ABHD17B, FOLR2, STAG3, GSTP1P1, SEPTIN7P5, RPL31P12, CHD9, PPATP1, PTH2R, HACL1, ARHGAP25, HMGB3P23, CMTR2, SNHG28, RPL21P44, ZBTB34,
RP4-717M23.2, VN1R71P, TUT7, CMKLR1, RP4-595K12.2, UBE2Q2P6, ACTG1P3, RP11-157J24.1, PROZ, RP11-755J8.1, RAB40AL, TUBGCP3, NPM1P17, CTD-2311A18.1, AC006028.11, GNGT2, SIGLEC9, KRT18P26, MTND5P15, ATXN7, RP11-415D17.1, OASL, ETV7, NRBF2P3, PGAP1,
VPS8, ST6GALNAC4P1, CDH12P2, C22orf42, UGT2B15, EBI3, DOK2, RBM33, DAB2, IKZF5, BBS10, TAS2R31, PPP1R12B, DYNLT2, KCNE1, ACTG1P10, DUTP8, CH17-64J14.4, RARS1P1, CD300A, EML4, RP11-321N4.5, RECQL, CEACAM4, VNN1,
REST, CTBS, PKN2, ZNF75D, DIS3, SUPT20HL2, WHAMMP2, BNIP2, PTCD3, P2RY10BP, RANBP2, OXT, CD5L, PACRGL, DNAJC9, E2F3, CT45A10, RP11-274B18.3, ZNF136, OR2AF1P, ZSCAN29, CTD-2139B15.1, FABP5P3, SNX19P1, GAGE12E,
DENND11, LAMTOR3, TCAIM, RP11-3J10.7, CREG1, RNFT1P3, RP11-534I8.1, KRT18P5, JAML, RPSAP2, AL031601.4, OFCC1, GALNT3, FANCL, MTCO1P17, RPL36AP10, MKLN1, CRYBB1, OR2T2, RPSAP60, SF3B1, TRIM3, MMD, LILRA2, CT45A7,
OSBPL1A, FEZ1, NRF1, CTA-246H3.11, RAP2B, HMG20A, CEACAM21, KRT8P48, SPRED1, RP11-444J21.2, HPRT1, KLKP1, TOGARAM1, ODF1, RPL7P16, ARHGEF7, HRH2, RAB40A, GORAB, SLC15A5, BAG4, HAVCR2, WI2-89927D4.1, RP11-802O23.4, SETDB1,
PPP4R3A, RPSAP51, PAXBP1, CTD-2537I9.19, ANKRD36C, ASTE1, RNASE1, DNAJB7, KRT8P25, ANKHD1, TMEM14DP, GPR34, RIF1, FASTKD2, SPATA1, ATP5MC1P7, RP11-134E15.1, C1GALT1, AC002056.3, CHAC2, WDR37, HNRNPA3P4, BORA, RPL36AP40, CEP295

Transcription factor: ZNF12 (zinc finger protein 12)
